Phenotype: abnormal allantois morphology
Species: Mus musculus
Database: Mouse Genome Informatics, Mammalian Phenotype annotations of single-gene genotypes
Description: any structural anomaly fetal membrane which contributes to the formation of the umbilical cord and placental blood vessels
Identifier: MP:0001726
Parent terms: is a abnormal extraembryonic tissue morphology
Child terms with annotated genes: absent allantois (29); enlarged allantois (15); dilated allantois (8); small allantois (13); hydropic allantois (3)

Genes whose perturbation gives this phenotype (63):
- Axin1 (axin 1): Axin1<Fu-Tg1>/Axin1<Fu-Tg1> PMID:8536979; Axin1<Fu-ki>/Axin1<Fu-Tg1> PMID:8536979; Axin1<Fu-ki>/Axin1<Fu-ki> PMID:18113441
- Smad1 (SMAD family member 1): Smad1<tm1Rjle>/Smad1<tm1Rjle> PMID:11784053; Smad1<tm1Rob>/Smad1<tm1Rob> PMID:11566864; Smad1<tm1Sor>/Smad1<tm1Sor> PMID:15198985
- Pdpk1 (3-phosphoinositide dependent protein kinase 1): Pdpk1<tm1.2Mlw>/Pdpk1<tm1.2Mlw> PMID:12110585
- Plpp3 (phospholipid phosphatase 3): Plpp3<tm1Stw>/Plpp3<tm1Stw> PMID:12925589; Plpp3<tm3.1Stw>/Plpp3<tm3.1Stw> PMID:17610274; Plpp3<tm2Stw>/Plpp3<tm2Stw> PMID:19123136
- Uhrf1 (ubiquitin-like, containing PHD and RING finger domains, 1): Uhrf1<tm1Hko>/Uhrf1<tm1Hko> PMID:17994007
- Ift172 (intraflagellar transport 172): Ift172<tm2b(EUCOMM)Hmgu>/Ift172<tm2b(EUCOMM)Hmgu>
- Rnaseh2b (ribonuclease H2, subunit B): Rnaseh2b<tm1Hgu>/Rnaseh2b<tm1Hgu> PMID:22579044
- Lmo2 (LIM domain only 2): Lmo2<tm1Thr>/Lmo2<tm1Thr> PMID:8033210
- Slc25a3 (solute carrier family 25 (mitochondrial carrier, phosphate carrier), member 3): Slc25a3<tm1b(EUCOMM)Wtsi>/Slc25a3<+>
- Bmp4 (bone morphogenetic protein 4): Bmp4<tm1.1Jlch>/Bmp4<tm2Blh> PMID:16624858; Bmp4<tm1b(EUCOMM)Hmgu>/Bmp4<tm1b(EUCOMM)Hmgu>
- Furin (furin, paired basic amino acid cleaving enzyme): Furin<tm1Ajmr>/Furin<tm1Ajmr> PMID:9811571
- l11Jus14: l11Jus14/l11Jus14 PMID:16466971
- Hus1 (HUS1 checkpoint clamp component): Hus1<tm1Led>/Hus1<tm1Led> PMID:10921903
- Cubn (cubilin): Cubn<tm1Sarg>/Cubn<tm1Sarg> PMID:16787536
- Rasip1 (Ras interacting protein 1): Rasip1<tm1.1Oncl>/Rasip1<tm1.1Oncl> PMID:21396893
- Tra2b (transformer 2 beta): Tra2b<tm1.2Bwir>/Tra2b<tm1.2Bwir> PMID:20190275
- Ipo9 (importin 9): Ipo9<em1(IMPC)Bay>/Ipo9<em1(IMPC)Bay>
- Pten (phosphatase and tensin homolog): Pten<tm1Mak>/Pten<tm1Mak> PMID:9799734
- Faf2 (Fas associated factor family member 2): Faf2<em1(IMPC)Mbp>/Faf2<em1(IMPC)Mbp>
- Gjb3 (gap junction protein, beta 3): Gjb3<tm1Kwi>/Gjb3<tm1Kwi> PMID:11237463
- Lhx1 (LIM homeobox protein 1): Lhx1<tm1Bhr>/Lhx1<tm1Bhr> PMID:7700351
- Arhgef7 (Rho guanine nucleotide exchange factor): Arhgef7<tm1Dprk>/Arhgef7<tm1Dprk> PMID:31402636
- Hira (histone cell cycle regulator): Hira<tm1Pjs>/Hira<tm1Pjs> PMID:11884616
- Hdac1 (histone deacetylase 1): Hdac1<tm1Sei>/Hdac1<tm1Sei> PMID:12032080
- Wasl (WASP like actin nucleation promoting factor): Wasl<tm1.1Cgn>/Wasl<tm1.1Cgn> PMID:11559594
- Fgf8 (fibroblast growth factor 8): Fgf8<tm1.2Mrt>/Fgf8<tm1.2Mrt> PMID:10421635; Fgf8<tm1.4Mrt>/Fgf8<tm1.4Mrt> PMID:10421635; Fgf8<tm1.2Mrt>/Fgf8<tm1.4Mrt> PMID:10421635
- Krit1 (KRIT1, ankyrin repeat containing): Krit1<tm1.1(KOMP)Vlcg>/Krit1<tm1.1(KOMP)Vlcg>
- Ldb1 (LIM domain binding 1): Ldb1<tm1Lmgd>/Ldb1<tm1Lmgd> PMID:12490556
- Vcam1 (vascular cell adhesion molecule 1): Vcam1<tm1Roml>/Vcam1<tm1Roml> PMID:7587631
- Pxn (paxillin): Pxn<tm1Smth>/Pxn<tm1Smth> PMID:11784865
- Supt20 (SPT20 SAGA complex component): Supt20<drey>/Supt20<drey> PMID:16751104; Supt20<Gt(RRK304)Byg>/Supt20<Gt(RRK304)Byg> PMID:16751104
- l4Jus2: l4Jus2/l4Jus2 PMID:16466971
- Uggt1 (UDP-glucose glycoprotein glucosyltransferase 1): Uggt1<em1(IMPC)Mbp>/Uggt1<em1(IMPC)Mbp>
- Foxf1 (forkhead box F1): Foxf1<tm1Pca>/Foxf1<tm1Pca> PMID:11124112
- Chmp5 (charged multivesicular body protein 5): Chmp5<tm1Gho>/Chmp5<tm1Gho> PMID:16567502
- Nr6a1 (nuclear receptor subfamily 6, group A, member 1): Nr6a1<tm2Coo>/Nr6a1<tm2Coo> PMID:12381721; Nr6a1<tm1Coo>/Nr6a1<tm1Coo> PMID:11134352; Nr6a1<tm1b(EUCOMM)Wtsi>/Nr6a1<tm1b(EUCOMM)Wtsi>
- Ptprb (protein tyrosine phosphatase receptor type B): Ptprb<tm1Dgen>/Ptprb<tm1Dgen> PMID:16514057
- T (brachyury, T-box transcription factor T): T<c>/T<c> PMID:5906493
- Otx2 (orthodenticle homeobox 2): Otx2<tm1Sla>/Otx2<tm1Sla> PMID:8565836
- Ptpn11 (protein tyrosine phosphatase, non-receptor type 11): Ptpn11<tm1Paw>/Ptpn11<tm1Paw> PMID:9171349
- Alg10 (ALG10 alpha-1,2-glucosyltransferase): Alg10b<tm1.1(KOMP)Vlcg>/Alg10b<tm1.1(KOMP)Vlcg>
- Ubr5 (ubiquitin protein ligase E3 component n-recognin 5): Ubr5<tm1Ckww>/Ubr5<tm1Ckww> PMID:15282321
- Mtap (methylthioadenosine phosphorylase): Mtap<em1(IMPC)Mbp>/Mtap<em1(IMPC)Mbp>
- Csk (c-src tyrosine kinase): Csk<tm1Sor>/Csk<tm1Sor> PMID:7685657
- Alg6 (ALG6 alpha-1,3-glucosyltransferase): Alg6<em1(IMPC)Tcp>/Alg6<em1(IMPC)Tcp>
- Erf (Ets2 repressor factor): Erf<tm1Gmav>/Erf<tm1Gmav> PMID:17502352
- Pigq (phosphatidylinositol glycan anchor biosynthesis, class Q): Pigq<tm2b(EUCOMM)Wtsi>/Pigq<tm2b(EUCOMM)Wtsi>
- Smad5 (SMAD family member 5): Smad5<tm1Zuk>/Smad5<tm1Zuk> PMID:10079226; Smad5<tm1.1Huy>/Smad5<tm1.1Huy> PMID:14502571
- Tmed2 (transmembrane p24 trafficking protein 2): Tmed2<99J>/Tmed2<99J> PMID:20178780
- Tbx4 (T-box 4): Tbx4<tm1Pa>/Tbx4<tm1Pa> PMID:12736212; Tbx4<tm1.1Pa>/Tbx4<tm1.1Pa> PMID:12736212
- Kdr (kinase insert domain protein receptor): Kdr<tm1Jrt>/Kdr<tm1Jrt> PMID:16514057
- Spring1 (SREBF pathway regulator in golgi 1): Spring1<em1Nki>/Spring1<em1Nki> PMID:32111832
- Commd1 (COMM domain containing 1): Commd1<tm1Bvds>/Commd1<tm1Bvds> PMID:17371845
- Enpp2 (ectonucleotide pyrophosphatase/phosphodiesterase 2): Enpp2<tm1.1Vart>/Enpp2<tm1.1Vart> PMID:20079728
- Itga4 (integrin alpha 4): Itga4<tm1Hyn>/Itga4<tm1Hyn> PMID:7539359
- Ccnf (cyclin F): Ccnf<tm1.1Sje>/Ccnf<tm1.1Sje> PMID:14993286
- Dbn1 (drebrin 1): Dbn1<em2(IMPC)Mbp>/Dbn1<em2(IMPC)Mbp>
- Tsix (X (inactive)-specific transcript, opposite strand): Tsix<tm1Enl>/? PMID:11262229
- Nckap1 (NCK-associated protein 1): Nckap1<khlo>/Nckap1<khlo> PMID:16831833; Nckap1<Gt(XE068)Byg>/Nckap1<Gt(XE068)Byg> PMID:16831833; Nckap1<Gt(XE133)Byg>/Nckap1<Gt(XE133)Byg> PMID:16831833
- Paxip1 (PAX interacting (with transcription-activation domain) protein 1): Paxip1<tm1Gdr>/Paxip1<tm1Gdr> PMID:12588986; Paxip1<L5Jcs36>/Paxip1<L5Jcs36> PMID:18710940
- Ndufb5 (NADH:ubiquinone oxidoreductase subunit B5): Ndufb5<em1(IMPC)Bay>/Ndufb5<em1(IMPC)Bay>
- Ptk2 (PTK2 protein tyrosine kinase 2): Ptk2<tm1Imeg>/Ptk2<tm1Imeg> PMID:7478517
- Bmp8b (bone morphogenetic protein 8b): Bmp8b<tm1Blh>/Bmp8b<tm1Blh> PMID:10894154

Further genes annotated to more specific terms (44):
Acvr1 Afdn Brca2 Cdnf Chrd Crb2 Ctdnep1 Ctnnb1 Dab2 Dad1 Ddx11 Elof1 Fgfr1 Fgfr2 Gnpnat1 Gt(ROSA)26Sor Gtf2i Gtf2ird1 Hand1 Hgs Hnf4a Hsd17b12 Lin9 Mixl1 Mrpl22
Mrpl3 Mrpl44 Mrps18c Mrps22 Nhlrc2 Nodal Pagr1a Prkci Rapgef2 Rbm14 Rtel1 Slc31a1 Smad2 Taf13 Tfap2c Tjp1 Wnt3 Zfp568 Zic3
